amino acid biosynthetic process
Candida dubliniensis CD36, Gene Ontology annotations

The chemical reactions and pathways resulting in the formation of amino acids, organic acids containing one or more amino substituents.

Identifier: GO:0008652
Synonyms: amino acid anabolism; amino acid biosynthesis; amino acid formation; amino acid synthesis; cellular amino acid biosynthetic process
Parent terms: is a amino acid metabolic process; is a biosynthetic process
Child terms with annotated genes: L-ornithine biosynthetic process (1); aspartate family amino acid biosynthetic process (15); serine family amino acid biosynthetic process (8); pyruvate family amino acid biosynthetic process (4); glutamate family amino acid biosynthetic process (5)
Aspect: biological process
Evidence codes: IEA electronic annotation

Genes annotated directly (3):
- HOM2 (aspartate-semialdehyde dehydrogenase): acts upstream of or within, IEA
- HOM3 (aspartate kinase): acts upstream of or within, IEA
- MET6 (5-methyltetrahydropteroyltriglutamate-homocysteine S-methyltransferase): acts upstream of or within, IEA

Further genes annotated to more specific terms (28):
CD36_73880, MET15, CD36_63080, LEU42, BAT21, HOM6, LYS2, ARG8, ECM42, CD36_10900, CD36_24470, ILV2, SAM4, ARG5,6, ILV3, CD36_15360, LYS9, LYS1, DFR1, ARG3, MET2, LYS12, SNZ1, SHM2, GLT1,
SHM1, LYS22, LYS4
